Organism: Gallus gallus
Source: miEAA, miRBase Family precursor

microRNAs (11):
gga-let-7k gga-let-7i gga-let-7a-2 gga-let-7j gga-let-7a-1 gga-let-7f gga-let-7d gga-let-7b gga-let-7g gga-let-7a-3 gga-let-7c

microRNA set: let-7
